Chlamydia felis Fe/C-56: curated Gene Ontology annotations
Source: UniProt-GOA
Evidence codes: ISS sequence or structural similarity

cytoplasm (cellular component, GO:0005737)
- aroB (3-dehydroquinate synthase): located in, ISS

periplasmic space (cellular component, GO:0042597)
- tolB (Protein TolB homolog): located in, ISS

3-dehydroquinate synthase activity (molecular function, GO:0003856)
- aroB: enables, ISS

transaldolase activity (molecular function, GO:0004801)
- tal (Transaldolase): enables, ISS
